# Negative Regulation of Innate Immune Response (GO:0045824)

Organism: Homo sapiens
Source: Enrichr library GO Biological Process 2026
Set type: genes annotated to a Gene Ontology biological process
Resource: http://www.geneontology.org/

Genes (55):
- LYAR (Ly1 antibody reactive)
- YTHDF2 (YTH N6-methyladenosine RNA binding protein F2)
- SFN (stratifin)
- YWHAZ (tyrosine 3-monooxygenase/tryptophan 5-monooxygenase activation protein zeta)
- CR1 (complement C3b/C4b receptor 1 (Knops blood group))
- USP15 (ubiquitin specific peptidase 15)
- TRAFD1 (TRAF-type zinc finger domain containing 1)
- NLRP4 (NLR family pyrin domain containing 4)
- IFI16 (interferon gamma inducible protein 16)
- SLAMF8 (SLAM family member 8)
- INS (insulin)
- AURKB (aurora kinase B)
- SAMHD1 (SAM and HD domain containing deoxynucleoside triphosphate triphosphohydrolase 1)
- PIM1 (Pim-1 proto-oncogene, serine/threonine kinase)
- CACTIN (cactin, spliceosome C complex subunit)
- NLRC3 (NLR family CARD domain containing 3)
- A2M (alpha-2-macroglobulin)
- EIF4E2 (eukaryotic translation initiation factor 4E family member 2)
- CNOT7 (CCR4-NOT transcription complex subunit 7)
- TRIM21 (tripartite motif containing 21)
- ZDHHC18 (zDHHC palmitoyltransferase 18)
- USP18 (ubiquitin specific peptidase 18)
- USP38 (ubiquitin specific peptidase 38)
- DTX4 (deltex E3 ubiquitin ligase 4)
- IRAK3 (interleukin 1 receptor associated kinase 3)
- MUL1 (mitochondrial E3 ubiquitin protein ligase 1)
- TNFAIP3 (TNF alpha induced protein 3)
- RPS19 (ribosomal protein S19)
- GIGYF2 (GRB10 interacting GYF protein 2)
- YTHDF3 (YTH N6-methyladenosine RNA binding protein F3)
- GRN (granulin precursor)
- OAS1 (2'-5'-oligoadenylate synthetase 1)
- TTLL12 (tubulin tyrosine ligase like 12)
- DDX39A (DExD-box helicase 39A)
- SERPING1 (serpin family G member 1)
- METTL3 (methyltransferase 3, N6-adenosine-methyltransferase complex catalytic subunit)
- PTPN6 (protein tyrosine phosphatase non-receptor type 6)
- NMI (N-myc and STAT interactor)
- VSIG4 (V-set and immunoglobulin domain containing 4)
- PARP1 (poly(ADP-ribose) polymerase 1)
- BANF1 (barrier to autointegration nuclear assembly factor 1)
- PTPN2 (protein tyrosine phosphatase non-receptor type 2)
- NLRC5 (NLR family CARD domain containing 5)
- TREX1 (three prime repair exonuclease 1)
- SUSD4 (sushi domain containing 4)
- ISG15 (ISG15 ubiquitin like modifier)
- DHX58 (DExH-box helicase 58)
- OAS3 (2'-5'-oligoadenylate synthetase 3)
- ACOD1 (aconitate decarboxylase 1)
- STAT2 (signal transducer and activator of transcription 2)
- CEP63 (centrosomal protein 63)
- DCST1 (DC-STAMP domain containing 1)
- TYRO3 (TYRO3 protein tyrosine kinase)
- SMIM30 (small integral membrane protein 30)
- FAM3A (FAM3 metabolism regulating signaling molecule A)
